Gene list: lower urinary tract calculus
Species: Homo sapiens
Database: Harmonizome dataset DISEASES Text-mining Gene-Disease Association Evidence Scores
Description: A urinary system disease that is located_in the lower urinary tract and is characterized by the formation of a stone. (Human Disease Ontology, DOID_9590)
Set type: disease
Association: gene-disease associations from automated text-mining of biomedical literature
Measurement: association by text-mining

Genes (8):
- HGD (homogentisate 1,2-dioxygenase)
- HPD (4-hydroxyphenylpyruvate dioxygenase)
- FLNA (filamin A)
- ITGA2 (integrin subunit alpha 2)
- ATP12A (ATPase H+/K+ transporting non-gastric alpha2 subunit)
- ATP4A (ATPase H+/K+ transporting subunit alpha)
- PGRMC1 (progesterone receptor membrane component 1)
- KLK3 (kallikrein related peptidase 3)
